Organism: Caenorhabditis elegans
Source: WormEnrichr library Coexpression Predicted GO Cellular Component 2018
Set type: genes predicted for the term from their co-expression with genes already linked to it

Genes (77):
- T19H12.2 (Acidic leucine-rich nuclear phosphoprotein 32-related protein 2)
- bud-31 (Protein BUD31 homolog)
- taf-10 (Transcription initiation factor TFIID subunit 10)
- rpb-7 (DNA-directed RNA polymerase II subunit RPB7)
- act-2 (Actin-2)
- grp-1 (GTP exchange factor for ARFs 1)
- htz-1 (Histone H2A.V)
- ran-1 (GTP-binding nuclear protein ran-1)
- kbp-2 (Mediator of RNA polymerase II transcription subunit 21)
- eelo-1 (Early ELOngation arrest)
- rpb-6 (putative DNA-directed RNA polymerases I, II, and III subunit RPABC2)
- mrg-1 (Mortality factor related protein 1)
- crn-1 (Flap endonuclease 1)
- rbx-1 (RING-box protein 1)
- rfc-2 (Replication factor C subunit 2)
- dib-1 (Thioredoxin-like protein)
- smo-1 (Small ubiquitin-related modifier)
- rsp-2 (putative splicing factor, arginine/serine-rich 2)
- mdf-2 (HORMA domain-containing protein;Mitotic spindle assembly checkpoint protein MAD2A)
- lin-65 (ML domain-containing protein;RING-type domain-containing protein;uncharacterized protein)
- hel-1 (Spliceosome RNA helicase DDX39B homolog)
- his-72 (Histone H3.3 type 2)
- rtfo-1 (RNA polymerase-associated protein RTF1 homolog)
- rpb-10 (DNA-directed RNA polymerases I, II, and III subunit RPABC5)
- rsp-6 (putative splicing factor, arginine/serine-rich 6)
- rsp-4 (putative splicing factor, arginine/serine-rich 4)
- rnp-2 (RRM domain-containing protein)
- hcp-6 (Condensin-2 complex subunit hcp-6)
- efl-1 (E2F/DP family winged-helix DNA-binding domain-containing protein)
- pola-1 (DNA polymerase)
- mis-12 (uncharacterized protein)
- lin-37 (uncharacterized protein)
- lin-54 (CRC domain-containing protein;Protein lin-54)
- cyk-4 (Rac GTPase-activating protein 1)
- pcn-1 (Proliferating cell nuclear antigen)
- tipn-1 (Protein TIPIN homolog)
- ung-1 (Uracil-DNA glycosylase)
- top-1 (DNA topoisomerase 1)
- bub-3 (Mitotic checkpoint protein bub-3)
- mog-2 (putative U2 small nuclear ribonucleoprotein A')
- tba-1 (Tubulin alpha chain)
- rnp-7 (U1 small nuclear ribonucleoprotein 70 kDa)
- set-1 (Histone-lysine N-methyltransferase set-1;SET domain-containing protein)
- snr-2 (putative small nuclear ribonucleoprotein-associated protein B)
- zen-4 (Kinesin-like protein)
- snr-6 (putative small nuclear ribonucleoprotein E)
- mog-3 (Pre-mRNA-splicing factor CWC25 homolog)
- cpf-2 (RRM domain-containing protein)
- cks-1 (Cyclin-dependent kinases regulatory subunit)
- cyb-1 (G2/mitotic-specific cyclin-B1)
- snr-5 (putative small nuclear ribonucleoprotein F)
- eme-1 (Crossover junction endonuclease MUS81;ERCC4 domain-containing protein)
- rnp-3 (RRM domain-containing protein)
- sftb-6 (Splicing factor 3B subunit 6-like protein)
- orc-2 (Origin recognition complex subunit 2)
- snr-3 (Sm domain-containing protein;putative small nuclear ribonucleoprotein Sm D1)
- bir-1 (Chromosomal passenger complex protein bir-1)
- lsm-4 (putative U6 snRNA-associated Sm-like protein LSm4)
- sut-6 (FHA domain-containing protein)
- snrp-3 (U1 small nuclear ribonucleoprotein C)
- csc-1 (Chromosome segregation and cytokinesis defective protein 1)
- snfc-5 (SWI/SNF Subunit INI1 DNA binding domain-containing protein)
- lsm-1 (U6 snRNA-associated Sm-like protein LSm1)
- lido-9 (Alcohol dehydrogenase transcription factor myb/sant-like protein)
- cir-1 (CBF1-interacting co-repressor CIR N-terminal domain-containing protein)
- cyn-11 (Peptidyl-prolyl cis-trans isomerase 11)
- cdl-1 (Histone RNA hairpin-binding protein)
- hpl-2 (Chromobox protein homolog hpl-2)
- lin-53 (putative histone-binding protein lin-53)
- snr-4 (putative small nuclear ribonucleoprotein Sm D2)
- dnj-23 (J domain-containing protein)
- sas-6 (Spindle assembly abnormal protein 6)
- dpy-30 (Dosage compensation protein dpy-30)
- rfc-3 (Replication factor C subunit 3)
- chaf-1 (Chromatin assembly factor 1 subunit A dimerization domain-containing protein)
- pmlr-1 (FHA domain-containing protein)
- apc-11 (Anaphase-promoting complex subunit 11)

Set: U2-type spliceosomal complex (GO:0005684)
